ACVR1B (activin A receptor type 1B)
Homo sapiens, KEA3, STRING.bind library

Content: physical partners from STRING

Interacting proteins (57):
A1BG-AS1, ACVR1, ACVR1C, ACVR2A, ACVR2B, ACVRL1, AMHR2, BIRC6, BMP2, BMP4, BMPR2, CASK, CFC1, CRIPTO, DLG5, FKBP1A, FKBP1B, FKBP1C, GRID2IP, IGDCC3, INHBA, INHBB, ITCH, KIAA1614, LEFTY1,
LEFTY2, LNX1, MAGI3, MUSK, NEDD4, NEDD4L, NODAL, PARD3, PARD3B, PARD6A, PARD6B, PARD6G, PATJ, PDZD2, RHOA, RHOB, RHOC, SGK3, SMAD1, SMAD2, SMAD3, SMAD4, SMAD5, SMAD6, SMAD7,
SMAD9, SMURF1, SMURF2, TGFB1, TGFBR2, WWP1, WWP2
